Organism: Mus musculus
Source: Enrichr library miRTarBase 2017
Set type: experimentally supported targets of a microRNA
Resource: http://mirtarbase.mbc.nctu.edu.tw/

Genes (29):
- Ccdc32 (coiled-coil domain containing 32)
- Zfp280d (zinc finger protein 280D)
- Cep97 (centrosomal protein 97)
- Ildr2 (immunoglobulin-like domain containing receptor 2)
- Pigv (phosphatidylinositol glycan anchor biosynthesis, class V)
- Vsx1 (visual system homeobox 1)
- Higd1a (HIG1 domain family, member 1A)
- Ung (uracil DNA glycosylase)
- P2rx7 (purinergic receptor P2X, ligand-gated ion channel, 7)
- Adat1 (adenosine deaminase, tRNA-specific 1)
- Pgm5 (phosphoglucomutase 5)
- ERVFRD-1
- Gng2 (guanine nucleotide binding protein (G protein), gamma 2)
- Acad9 (acyl-Coenzyme A dehydrogenase family, member 9)
- Rnf150 (ring finger protein 150)
- Dcaf12l2 (DDB1 and CUL4 associated factor 12-like 2)
- Pax3 (paired box 3)
- Fbxl17 (F-box and leucine-rich repeat protein 17)
- Tmem242 (transmembrane protein 242)
- Scamp1 (secretory carrier membrane protein 1)
- Pacs2 (phosphofurin acidic cluster sorting protein 2)
- Map3k7 (mitogen-activated protein kinase kinase kinase 7)
- Ranbp10 (RAN binding protein 10)
- Grin2b (glutamate receptor, ionotropic, NMDA2B (epsilon 2))
- Ilf3 (interleukin enhancer binding factor 3)
- Golga7b (golgin A7B)
- Nhsl1 (NHS like 1)
- Efr3b (EFR3 homolog B)
- Dzank1 (double zinc ribbon and ankyrin repeat domains 1)

Gene set: mmu-miR-216b-5p
